# nervous system development (GO:0007399)

Organism: Caenorhabditis elegans
Source: WormEnrichr library Coexpression Predicted GO Biological Process 2018
Set type: genes predicted for the term from their co-expression with genes already linked to it

Genes (200):
aat-3, acy-1, aex-3, afd-1, ajm-1, alg-1, apa-2, apl-1, asd-2, ast-1, atf-2, atgp-1, B0198.3, bug-1, C17H11.6, C56G2.4, cam-1, cbp-1, ccb-1, ccep-290, cdh-3, ced-11, ceh-20, ceh-34, ceh-48,
ceh-6, cfi-1, cfz-2, cgef-1, chd-3, che-12, che-2, che-3, clec-78, cls-3, cmk-1, cnt-2, coh-1, col-121, col-76, cpna-5, crb-1, cst-1, cwn-1, cwn-2, daf-19, daf-3, ddr-1, dep-1, dgk-1,
dgn-1, dlg-1, dma-1, dpy-17, dpy-22, dpy-23, dpy-27, dsh-1, dyf-1, dys-1, ebax-1, efn-2, efn-4, egl-19, egl-2, egl-30, egl-46, elks-1, exc-7, eya-1, F10E7.9, F14B4.1, F43B10.1, F47G4.4, fmi-1,
frm-2, frm-3, ftt-2, gap-2, gbb-1, gei-4, gid-2, gpb-1, grdn-1, hbl-1, hda-4, hlb-1, hlh-30, hmr-1, hst-3.2, jac-1, jmjd-3.1, jnk-1, jph-1, kal-1, klc-2, kpc-1, lad-2, ldb-1, let-526,
lgc-39, lgl-1, lim-4, lin-10, lin-14, lin-17, lin-59, lit-1, lrch-1, lrk-1, mab-20, madd-2, madd-4, magi-1, mapk-15, marc-4, mec-8, mig-10, mig-15, mig-6, mks-3, myrf-2, nab-1, nhr-25, nsy-1,
nsy-4, pac-1, pag-3, pha-4, plc-1, plx-2, pros-1, ptp-3, ptrn-1, R09E10.5, rgl-1, rgs-1, rhgf-2, rpm-1, rrc-1, sad-1, sax-3, sdn-1, set-16, sfrp-1, shn-1, slo-1, slt-1, sma-9, smp-1,
snf-1, sor-1, spc-1, stn-1, sup-12, sup-26, sup-37, syd-1, syd-2, syg-1, syg-2, tbx-2, ten-1, tln-1, toca-1, tol-1, ttx-1, twf-2, twk-11, uig-1, unc-10, unc-103, unc-112, unc-115, unc-13,
unc-14, unc-18, unc-2, unc-3, unc-30, unc-33, unc-36, unc-41, unc-44, unc-5, unc-51, unc-53, unc-6, unc-70, unc-73, unc-79, unc-80, unc-83, unc-86, vab-3, Y67D8C.9, zag-1, zfh-2, zfp-1, zoo-1
